Organism: Homo sapiens
Source: miEAA, NPInter mature

microRNAs (6):
hsa-miR-30a-3p hsa-miR-30d-3p hsa-miR-30e-3p hsa-miR-30c-1-3p hsa-miR-555 hsa-miR-30b-3p

microRNA set: IFT27
